Isolated ATP Synthase Deficiency
Homo sapiens, Enrichr library GeDiPNet 2023

Set type: genes associated with a disease
Resource: http://gedipnet.bicnirrh.res.in/

Genes (9):
ATP5F1A, ATP5F1D, ATP5F1E, ATP5MK, ATPAF1, ATPAF2, MT-ATP6, MT-ATP8, TMEM70
